Set: Glutamate degradation VII WP559
Species: Saccharomyces cerevisiae
Database: YeastEnrichr library WikiPathways 2018
Set type: genes taking part in a curated pathway

Genes (9):
AAT1, AAT2, SDH2, LSC2, LSC1, FUM1, SDH4, SDH1, SDH3
